GOMF_HISTONE_H3_ACETYLTRANSFERASE_ACTIVITY
Mus musculus, MSigDB 2026.2.Mm, GO molecular function

histone H3 acetyltransferase activity

Exact source: GO:0010484

Members (16):
- Brca2 (breast cancer 2, early onset)
- Brd1 (bromodomain containing 1)
- Brpf3 (bromodomain and PHD finger containing, 3)
- Crebbp (CREB binding protein)
- Ep300 (E1A binding protein p300)
- Gtf3c4 (general transcription factor IIIC, polypeptide 4)
- Ing4 (inhibitor of growth family, member 4)
- Jade1 (jade family PHD finger 1)
- Jade2 (jade family PHD finger 2)
- Kat2a (K(lysine) acetyltransferase 2A)
- Kat2b (K(lysine) acetyltransferase 2B)
- Kat6a (K(lysine) acetyltransferase 6A)
- Kat6b (K(lysine) acetyltransferase 6B)
- Kat7 (K(lysine) acetyltransferase 7)
- Mcm3ap (minichromosome maintenance complex component 3 associated protein)
- Meaf6 (MYST/Esa1-associated factor 6)
